# Inositol Phosphate Metabolism

Organism: Rattus norvegicus
Source: PathWhiz, Enrichment Map gene sets
Note: members projected from human orthologs

Genes (9):
- Impa1 (inositol monophosphatase 1)
- Inpp1 (inositol polyphosphate-1-phosphatase)
- Inpp4b (inositol polyphosphate-4-phosphatase type II B)
- Ip6k1 (inositol hexakisphosphate kinase 1)
- Isyna1 (inositol-3-phosphate synthase 1)
- Itpk1 (inositol-tetrakisphosphate 1-kinase)
- Itpka (inositol-trisphosphate 3-kinase A)
- Nudt3 (nudix hydrolase 3)
- Ppip5k1 (diphosphoinositol pentakisphosphate kinase 1)

Identifier: PW088275
